# increased circulating carnitine level

Organism: Mus musculus
Source: Mouse Genome Informatics, Mammalian Phenotype annotations of single-gene genotypes

greater than normal blood concentration of this quaternary ammonium amino acid derivative involved in transport of fatty acids across the mitochondrial membrane

Genes whose perturbation gives this phenotype (11):
- Acadl (acyl-Coenzyme A dehydrogenase, long-chain): Acadl<tm1Uab>/Acadl<tm1Uab> PMID:11590124
- Acadm (acyl-Coenzyme A dehydrogenase, medium chain): Acadm<tm1Uab>/Acadm<tm1Uab> PMID:16121256
- Acadvl (acyl-Coenzyme A dehydrogenase, very long chain): Acadvl<tm1Uab>/Acadvl<tm1Uab> PMID:11590124
- Hadha (hydroxyacyl-CoA dehydrogenase trifunctional multienzyme complex subunit alpha): Hadha<tm1Jib>/Hadha<tm1Jib> PMID:11390422
- Mmut (methylmalonyl-Coenzyme A mutase): Mmut<tm1Pai>/Mmut<tm1Pai> PMID:14555645; Mmut<tm1.1Mrb>/Mmut<tm1.1Mrb> PMID:27519416; Mmut<tm1Pai>/Mmut<tm1.1Mrb> PMID:27519416
- Nadk2 (NAD kinase 2, mitochondrial): Nadk2<tm1a(EUCOMM)Wtsi>/Nadk2<tm1a(EUCOMM)Wtsi> PMID:28923496
- Ndufs4 (NADH:ubiquinone oxidoreductase core subunit S4): Ndufs4<fky>/Ndufs4<fky> PMID:22535952
- Slc25a32 (solute carrier family 25, member 32): Slc25a32<em2Liliu>/Slc25a32<em2Liliu> PMID:35727412; Slc25a32<em1Liliu>/Slc25a32<em2Liliu> PMID:35727412; Slc25a32<em3Liliu>/Slc25a32<em3Liliu> PMID:35727412
- Slc43a2 (solute carrier family 43, member 2): Slc43a2<Gt(258C1)Cmhd>/Slc43a2<Gt(258C1)Cmhd> PMID:25480797
- Slc52a3 (solute carrier protein family 52, member 3): Slc52a3<tm2a(KOMP)Wtsi>/Slc52a3<tm2a(KOMP)Wtsi> PMID:27272163
- Sucla2 (succinate-Coenzyme A ligase, ADP-forming, beta subunit): Sucla2<Gt(IST10208H1)Tigm>/Sucla2<+> PMID:27496549

Identifier: MP:0003979
Parent terms: is a abnormal circulating carnitine level; is a increased circulating amino acid level; is a increased amino acid betaine level
